Organism: Homo sapiens
Source: Alliance of Genome Resources disease annotations
Evidence codes: IAGP association of genotype and phenotype

Associated genes (1):
- GCM2 (GCM transcription factor 2): implicated, IAGP

Disease: familial isolated hypoparathyroidism 2
A familial isolated hypoparathyroidism that has material basis in homozygous mutation in the glial cells missing transcription factor-2 GCM2 gene on chromosome 6p24. Some patients have been reported with heterozygous mutations in the GCM2 gene.
Identifier: DOID:0061151
Synonyms: FIH2
Parent terms: is a autosomal dominant disease; is a autosomal recessive disease; is a familial isolated hypoparathyroidism
